# WP_DNAJB1_PRKACA_FUSION_IN_FIBROLAMELLAR_LIVER_CANCER

Organism: Homo sapiens
Source: MSigDB 2026.2.Hs, WikiPathways

DNAJB1 PRKACA fusion in fibrolamellar liver cancer

Members (11):
- DNAJB1 (DnaJ heat shock protein family (Hsp40) member B1)
- SIK3 (SIK family kinase 3)
- SIK2 (salt inducible kinase 2)
- HDAC7 (histone deacetylase 7)
- PRKACA (protein kinase cAMP-activated catalytic subunit alpha)
- GNAS (GNAS complex locus)
- CREB1 (cAMP responsive element binding protein 1)
- SIK1 (salt inducible kinase 1)
- CRTC2 (CREB regulated transcription coactivator 2)
- HDAC5 (histone deacetylase 5)
- HDAC4 (histone deacetylase 4)

Exact source: WP5514
